# Increased density of long bone diaphyses

Organism: Homo sapiens
Source: Human Phenotype Ontology gene annotations

Genes with this phenotype in their diseases (1):
- FLNA (filamin A): frontometaphyseal dysplasia 1 (OMIM:305620)

Identifier: HP:0006440
Synonyms: Increased density of shaft of long bone
Parent terms: is a Abnormal diaphysis morphology; is a Increased density of long bones
